Organism: Homo sapiens
Source: PathWhiz, Enrichment Map gene sets

Genes (31):
- SLC7A7 (solute carrier family 7 member 7)
- ATP1B3 (ATPase Na+/K+ transporting subunit beta 3)
- SLC3A1 (solute carrier family 3 member 1)
- SLC7A8 (solute carrier family 7 member 8)
- ATP1A1 (ATPase Na+/K+ transporting subunit alpha 1)
- ATP1B1 (ATPase Na+/K+ transporting subunit beta 1)
- SLC1A1 (solute carrier family 1 member 1)
- SLC12A6 (solute carrier family 12 member 6)
- ATP1A2 (ATPase Na+/K+ transporting subunit alpha 2)
- SLC22A2 (solute carrier family 22 member 2)
- SCNN1A (sodium channel epithelial 1 subunit alpha)
- SLC38A4 (solute carrier family 38 member 4)
- SLC12A1 (solute carrier family 12 member 1)
- SLC7A6 (solute carrier family 7 member 6)
- SLC14A2 (solute carrier family 14 member 2)
- CLCNKA (chloride voltage-gated channel Ka)
- ATP1A3 (ATPase Na+/K+ transporting subunit alpha 3)
- ATP1B2 (ATPase Na+/K+ transporting subunit beta 2)
- SLC7A5 (solute carrier family 7 member 5)
- SLC7A9 (solute carrier family 7 member 9)
- SCNN1G (sodium channel epithelial 1 subunit gamma)
- SLC3A2 (solute carrier family 3 member 2)
- SLC6A20 (solute carrier family 6 member 20)
- SCNN1D (sodium channel epithelial 1 subunit delta)
- SLC22A6 (solute carrier family 22 member 6)
- SCNN1B (sodium channel epithelial 1 subunit beta)
- ATP1A4 (ATPase Na+/K+ transporting subunit alpha 4)
- NR3C2 (nuclear receptor subfamily 3 group C member 2)
- FXYD2 (FXYD domain containing ion transport regulator 2)
- SLC12A3 (solute carrier family 12 member 3)
- ATP1B4 (ATPase Na+/K+ transporting family member beta 4)

Pathway: Cystinuria
Identifier: PW000700
